Transcription factor: GLIS1 (GLIS family zinc finger 1)
Species: Homo sapiens
Database: ChEA3 tissue library, innate immunity
Content: genes co-expressed with the factor in samples of this tissue

Co-expressed genes (300):
GAPDHP56, OPRPN, NEFMP1, MTCO3P7, OR2N1P, AC092646.1, CTD-2272G21.1, MTCYBP17, MTND5P8, OR10D4P, KRT28, PRELP, CCDC172, RP11-702C7.2, AC098817.5, DEFB116, AC062016.2, MTND5P30, CBLC, ABC7-481722F1.1, PODN, XG, PSG1, MTND6P7, COL15A1,
MUC3A, ABI3BP, OR2F1, PSG9, KRT18P56, MTND4P21, ZNF519P3, SPRR4, FGF5, MTND2P22, ASPN, LHX8, TMEM97P2, GABRP, PAMR1, AC007875.2, TWIST2, PAX9, SCGB3A2, HSPB6, PCSK9, SLC17A4, RPS26P30, AP000705.8, DCN,
PRRX1, DPT, CCKAR, PCOLCE, SVEP1, ISLR, GSTM5, CYP39A1, FBN2, OR2AT4, CPXM2, PDGFRA, MTND3P7, MTCO1P1, COL6A6, VN1R68P, MTCO3P39, HSPB2, CCL11, USH2A, HHLA1, AC009299.4, LCE2A, COL16A1, F10,
FMOD, TSPY3, MTND5P24, FBLN1, PSG10P, HAND2, CLCA1, DDR2, RP11-344G13.2, REG1B, PCDHGA12, GOLGA6D, INHA, PDGFRB, TRAV9-1, FOXF2, ATXN3, TRPC6P1, WIZP1, FST, MTND6P2, PTGFR, MFAP4, CD248, SLC6A5,
OMD, RP11-72M10.2, LRRK1, PSG5, MTCO2P7, MXRA8, GABRB2, CALB1, LURAP1L, NLRP10, SLIT3, SOD3, ZNF670-ZNF695, TUBAP1, LCE6A, MTCO2P25, OR2L8, ZNF734P, RP11-341A22.1, MTCO1P8, ACTG1P13, WFDC6, OR2G6, OFD1P10Y, OR8B1P,
DEFB128, OR10A6, FAUP2, CH17-248H7.3, RNF138P2, RP11-464I4.1, CYP2A6, TAS2R16, AC092601.1, MTCYBP1, OR51C4P, OR2T27, CYP2A13, OR5AZ1P, OR7E163P, MTCO2P8, MTND4P1, RP11-154D9.1, AC009310.1, AC004911.2, RP11-15J23.1, RP11-155N3.4, PEX12P1, GSTA11P, RPL31P60,
KRT127P, RPL5P21, SPATA31D2P, OR2M2, MTND5P3, PRSS45P, AC144838.2, MTND4P27, RP11-33E15.1, SMR3A, OR6C64P, OR1D2, RP11-690C23.3, PRELID1P2, KRTAP11-1, OR4N5, OR8B4, OR7E85P, RP11-336N8.2, PPP1R10P1, RP11-393N4.1, RP11-434C1.5, RCC2P5, AC018880.1, AC010967.1,
OR13D2P, BRWD1P2, KRTAP10-3, E2F4P1, LRRC52, USP17L6P, OR51J1, MTCYBP15, NPAP1P6, MTND6P16, MTND4P33, DGAT2L6, AC073072.6, RP11-305F5.2, RP11-983C2.1, RP11-326I11.1, MTCYBP29, KRTAP10-2, RP11-24P24.1, HDGFL1, AC097499.2, GARIN6, RP11-288D15.1, MTND4P22, DEFB121,
OR51H2P, RP13-278H16.2, DEFB110, RP11-136I13.2, RP5-905H7.7, POM121L2, YRDCP3, AADACL4, ENPP7P3, OR10J7P, RP11-1003J3.1, RP11-736K12.1, OR52E5, MTCO1P45, MTCYBP16, OR51A2, OR2AP1, CDK2AP2P2, OR52J3, NXPE4, HSPE1P14, MTND1P27, MTCYBP5, AP000435.3, MTCO3P10,
CYP4F24P, OR51A4, MTND4P29, OR10A4, RP13-526J3.1, RP11-89A16.1, RP11-2G17.1, MTCO3P38, NKX6-3, OR10D5P, OR52H1, CABS1, MTCO2P6, PCNPP2, PRR30, RP11-380D15.2, TRIM64FP, AC007274.2, MTND5P27, CTD-2613O8.1, AC092570.4, AC005794.1, FAM197Y6, OR2M4, ENPEP,
OR52Z1, RP11-140I16.2, HTR1B, ALG3P1, MTCYBP24, RP11-5P18.11, MTATP6P14, OPN5, AMTN, MTCO1P48, LELP1, RP11-382F24.1, C4orf51, AC018717.2, PHB1P17, CTD-2089O24.2, CEACAMP9, CRYGN, AC010154.2, AC016991.1, CUX2P1, OR10W1, RP11-454K7.2, KB-1433G4.1, RP11-74D3.2,
RP11-226P1.1, AC104304.4, FBXL2, FAM197Y4, SPATA31D5P, AC073464.6, RP11-200A13.1, ROPN1, TSPY10, IGHVIII-13-1, RP4-666O22.3, RP11-375A20.1, NOTCH2P1, OR7E5P, DRD1, MTND4P8, KRT9, RP11-249L12.1, AC004866.3, RP11-790I12.3, RCBTB2P1, WASF1P1, RP11-572H4.1, MTCO3P9, DEFB106B
